# PD229776

Organism: Homo sapiens
Source: Probes & Drugs

Targets (10):
- ALDH1A1 (aldehyde dehydrogenase 1 family member A1): biochemical pActivity 4.6
- FFP: biochemical pActivity 5.3
- HTT (huntingtin): biochemical pActivity 4.85
- KDM4E (lysine demethylase 4E): biochemical pActivity 4.75
- KMT2A (lysine methyltransferase 2A): biochemical pActivity 4.95
- LMNA (lamin A/C): biochemical pActivity 4.6
- MAPT (microtubule associated protein tau): biochemical pActivity 4.8
- MEN1 (menin 1): biochemical pActivity 4.95
- NPSR1 (neuropeptide S receptor 1): biochemical pActivity 5.0
- SKA: biochemical pActivity 4.85
